Organism: Homo sapiens
Source: Comparative Toxicogenomics Database

Marker or mechanism genes (4):
- TSPO (translocator protein): PMID 15025246
- NOS1 (nitric oxide synthase 1): PMID 15025246
- MAOA (monoamine oxidase A): PMID 15025246
- ABCB4 (ATP binding cassette subfamily B member 4): PMID 22022477

Disease: End Stage Liver Disease
Identifier: MESH:D058625
